microRNA set: peptidyl-glutamine methylation (GO:0018364)
Species: Mus musculus
Database: miEAA, GO Annotations indirect mature

microRNAs (14):
mmu-miR-148a-3p, mmu-miR-148b-3p, mmu-miR-1960, mmu-miR-679-5p, mmu-miR-3087-3p, mmu-miR-1896, mmu-miR-362-3p, mmu-miR-3097-3p, mmu-miR-3473c, mmu-miR-152-3p, mmu-miR-329-3p, mmu-miR-1950, mmu-miR-3470b, mmu-miR-717
